Disease: autosomal dominant disease
Species: Mus musculus
Database: Alliance of Genome Resources disease annotations
Description: An autosomal genetic disease that is characterized by the presence of one disease-associated mutation of a gene which is sufficient to cause the disease.
Identifier: DOID:0050736
Parent terms: is a autosomal genetic disease
Child terms with annotated genes: idiopathic pulmonary fibrosis (68); lacrimoauriculodentodigital syndrome 1 (2); Hailey-Hailey disease (6); multiple endocrine neoplasia type 2A (2); Andersen-Tawil syndrome (1); Frasier syndrome (1); pachyonychia congenita (6); campomelic dysplasia (1); Loeys-Dietz syndrome (9); Costello syndrome (3); Carney complex (2); monilethrix (4); maturity-onset diabetes of the young (18); Charcot-Marie-Tooth disease type 3 (4); congenital adrenal insufficiency (1); familial medullary thyroid carcinoma (2); Ullrich congenital muscular dystrophy (4); autosomal dominant nonsyndromic deafness (70); ADULT syndrome (1); acrokeratosis verruciformis (1); advanced sleep phase syndrome (8); hereditary systemic amyloidosis 2 (5); hereditary systemic amyloidosis 1 (1); Cowden syndrome 1 (1); Bart-Pumphrey syndrome (1); Beare-Stevenson cutis gyrata syndrome (1); Birk-Barel syndrome (1); Birt-Hogg-Dube syndrome (2); Blau syndrome (1); brachydactyly-syndactyly syndrome (1); branchiooculofacial syndrome (1); Brooke-Spiegler syndrome (1); polycystic liver disease (9); spastic ataxia 1 (1); paraganglioma (10); juvenile polyposis syndrome (14); proximal symphalangism (2); tarsal-carpal coalition syndrome (1); multiple cutaneous and mucosal venous malformations (1); multiple synostoses syndrome (4); familial encephalopathy with neuroserpin inclusion bodies (38); Muckle-Wells syndrome (2); Townes-Brocks syndrome (5); autosomal dominant hypophosphatemic rickets (1); visceral heterotaxy 2 (1); Charcot-Marie-Tooth disease axonal type 2JJ (1); myofibrillar myopathy 13 with rimmed vacuoles (1); congenital disorder of glycosylation type IIw (1); developmental and epileptic encephalopathy 112 (1); developmental and epileptic encephalopathy 114 (1); developmental and epileptic encephalopathy 120 (1); popliteal pterygium syndrome (3); autosomal dominant tubulointerstitial kidney disease (7); Timothy syndrome (4); amyotrophic lateral sclerosis type 1 (8); autosomal dominant intellectual developmental disorder (148); Rapp-Hodgkin syndrome (1); autosomal dominant sideroblastic anemia 4 (1); acromelic frontonasal dysostosis (1); microcephaly with or without chorioretinopathy, lymphedema, or mental retardation (1)
Further genes annotated only to more specific terms: 1881
Evidence codes: IEA electronic annotation; TAS traceable author statement

Associated genes (3):
- Zfp462 (zinc finger protein 462): implicated via orthology, IEA based on ZNF462 (Hsa)
- Apoa1 (apolipoprotein A-I): implicated via orthology, IEA based on APOA1 (Hsa)
- Fgfr3 (fibroblast growth factor receptor 3): implicated, TAS (Fgfr3<tm1.1Iwa>) PMID:11406607
